serine and glycine biosynthesis
Homo sapiens, HumanCyc, ConsensusPathDB

Genes (7):
- PHGDH (phosphoglycerate dehydrogenase)
- PSAT1 (phosphoserine aminotransferase 1)
- PSPH (phosphoserine phosphatase)
- SHMT1 (serine hydroxymethyltransferase 1)
- SHMT2 (serine hydroxymethyltransferase 2)
- SRR (serine racemase)
- VPS29 (VPS29 retromer complex component)
